# vitreous body deposition

Organism: Mus musculus
Source: Mouse Genome Informatics, Mammalian Phenotype annotations of single-gene genotypes

abnormal accumulation of material in the vitreous body

Genes whose perturbation gives this phenotype (8):
- Large1 (LARGE xylosyl- and glucuronyltransferase 1): Large1<vls>/Large1<vls> PMID:16111892
- Msx2 (msh homeobox 2): Msx2<tm1Rilm>/Msx2<tm1Rilm> PMID:22503753
- Ndp (Norrie disease (pseudoglioma) (human)): Ndp<tm1Wbrg>/Y PMID:8789439
- Pxdn (peroxidasin): Pxdn<mhdakta048>/Pxdn<mhdakta048> PMID:24895407
- Rarb (retinoic acid receptor, beta): Rarb<tm1Mma>/Rarb<tm1Mma> PMID:9240560
- Stk35 (serine/threonine kinase 35): Stk35<tm1Kll>/Stk35<tm1Kll> PMID:29970477
- Tgfb2 (transforming growth factor, beta 2): Tgfb2<tm1Doe>/Tgfb2<tm1Doe> PMID:11784073
- Ttr (transthyretin): Ttr<tm1.1Smoc>/? PMID:29360446

Identifier: MP:0006200
Synonyms: corpus vitreum deposition; hyaloid body deposition; vitreal body deposition; vitreum deposition
Parent terms: is a abnormal vitreous body morphology
